Term: reticulum trabeculare
Species: Homo sapiens
Database: TISSUES (Jensen lab), knowledge channel; confidence from 1 to 5
Description: A trabeculum of loose fibers found at the iridocorneal angle between the anterior chamber of the eye and the venous sinus of the sclera; the aqueous humor filters through the spaces between the fibers into the sinus and passes into the bloodstream. The reticulum is divided into a corneoscleral part and a uveal part; An area of tissue in the eye located around the base of the cornea, near the ciliary body, and is responsible for draining the aqueous humor from the eye via the anterior chamber. The tissue is spongy and lined by trabeculocytes; it allows fluid to drain into a set of tubes called Schlemm's canal flowing into the blood system.
Identifier: BTO:0001605
Parent terms: part of eye
Aspect: BrendaTissueOBO

Genes annotated directly (3):
- OCLM: confidence 4, UniProtKB-RC
- OPTN (optineurin): confidence 4, UniProtKB-RC
- PDE5A (phosphodiesterase 5A): confidence 4, UniProtKB-RC
